Organism: Homo sapiens
Source: Enrichr library Jensen TISSUES
Set type: genes or proteins expressed in a tissue or cell type
Resource: http://tissues.jensenlab.org/

Genes (9):
ARPC4, BAIAP2, BRK1, CIPC, CLPP, ERG, GANC, NFYC, SNRK

Gene set: Protonema
